absent barbel
Xenopus laevis, Xenbase phenotype annotations

Absence of barbel.

Identifier: XPO:0103268
Synonyms: missing barbel

Genes whose perturbation gives this phenotype (2):
- nog4.L (noggin 4 L homeolog): morpholino injection PMID:26973133
- nog4.S (noggin 4 S homeolog): morpholino injection PMID:26973133
